Organism: Rattus norvegicus
Source: Gene Ontology annotations
Aspect: molecular function
Evidence codes: IBA biological aspect of ancestor; IEA electronic annotation; ISO sequence orthology; ISS sequence or structural similarity

Genes annotated directly (1):
- Fahd1: enables, ISS; IBA; IEA; ISO

GO term: acetylpyruvate hydrolase activity
Catalysis of the reaction: acetylpyruvate + H2O = acetate + H+ + pyruvate.
Identifier: GO:0018773
Parent terms: is a hydrolase activity, acting on carbon-carbon bonds, in ketonic substances
